Esophageal Varices
Homo sapiens, Enrichr library DisGeNET

Set type: genes associated with a disease
Resource: https://www.disgenet.org

Genes (14):
- HMOX1 (heme oxygenase 1)
- LIPA (lipase A, lysosomal acid type)
- F5 (coagulation factor V)
- GBE1 (1,4-alpha-glucan branching enzyme 1)
- KDR (kinase insert domain receptor)
- MST1R (macrophage stimulating 1 receptor)
- VEGFA (vascular endothelial growth factor A)
- PKHD1 (PKHD1 ciliary IPT domain containing fibrocystin/polyductin)
- ALB (albumin)
- SST (somatostatin)
- ATP7B (ATPase copper transporting beta)
- IFNL3 (interferon lambda 3)
- JAK2 (Janus kinase 2)
- STN1 (STN1 subunit of CST complex)
